Organism: Homo sapiens
Source: miEAA, miRTarBase mature

microRNAs (48):
hsa-miR-1262, hsa-miR-146a-5p, hsa-miR-1827, hsa-miR-1910-3p, hsa-miR-335-5p, hsa-miR-34b-3p, hsa-miR-3609, hsa-miR-3614-5p, hsa-miR-3664-3p, hsa-miR-3664-5p, hsa-miR-3672, hsa-miR-3929, hsa-miR-4324, hsa-miR-4433a-3p, hsa-miR-4478, hsa-miR-4504, hsa-miR-4522, hsa-miR-4649-3p, hsa-miR-4695-5p, hsa-miR-4701-3p, hsa-miR-4722-5p, hsa-miR-4768-3p, hsa-miR-485-5p, hsa-miR-508-5p, hsa-miR-510-5p,
hsa-miR-512-5p, hsa-miR-520g-3p, hsa-miR-520h, hsa-miR-548ah-5p, hsa-miR-6500-3p, hsa-miR-6510-3p, hsa-miR-6511a-5p, hsa-miR-6512-3p, hsa-miR-661, hsa-miR-665, hsa-miR-6720-5p, hsa-miR-6736-5p, hsa-miR-6742-3p, hsa-miR-6761-5p, hsa-miR-6776-5p, hsa-miR-6808-5p, hsa-miR-6864-3p, hsa-miR-6884-5p, hsa-miR-6893-5p, hsa-miR-7160-5p, hsa-miR-766-3p, hsa-miR-873-3p, hsa-miR-940

microRNA set: IRAK2
